GO term: monoamine oxidase activity
Species: Drosophila melanogaster
Database: Gene Ontology annotations
Description: Catalysis of the reaction: RCH2NHR' + H2O + O2 = RCHO + R'NH2 + H2O2.
Identifier: GO:0097621
Synonyms: amine:oxygen oxidoreductase (deaminating) activity
Parent terms: is a oxidoreductase activity, acting on the CH-NH2 group of donors, oxygen as acceptor
Child terms with annotated genes: primary methylamine oxidase activity (3)
Aspect: molecular function
Evidence codes: IEA electronic annotation; ISS sequence or structural similarity

Genes annotated directly (1):
- shps (sheepish): enables, IEA; ISS PMID:29158336

Further genes annotated to more specific terms (2):
Daao2, Daao1
